# cellular response to sorbitol

Organism: Sus scrofa
Source: Gene Ontology annotations
Aspect: biological process
Evidence codes: IEA electronic annotation

Any process that results in a change in state or activity of a cell (in terms of movement, secretion, enzyme production, gene expression, etc.) as a result of a sorbitol stimulus.

Genes annotated directly (1):
- MAPK13 (mitogen-activated protein kinase 13): involved in, IEA

Identifier: GO:0072709
Synonyms: cellular response to glucitol
Parent terms: is a cellular response to carbohydrate stimulus; is a response to sorbitol
